Organism: Xenopus tropicalis
Source: Gene Ontology annotations
Aspect: biological process
Evidence codes: IBA biological aspect of ancestor; IEA electronic annotation

Genes annotated directly (1):
- cetp (cholesteryl ester transfer protein): acts upstream of or within, IEA | involved in, IBA

GO term: triglyceride transport
The directed movement of triglyceride into, out of or within a cell, or between cells, by means of some agent such as a transporter or pore. Triglycerides are important components of plant oils, animal fats and animal plasma lipoproteins.
Identifier: GO:0034197
Synonyms: triacylglycerol transport
Parent terms: is a acylglycerol transport
